# COLOBOMA, OSTEOPETROSIS, MICROPHTHALMIA, MACROCEPHALY, ALBINISM, AND DEAFNESS

Organism: Rattus norvegicus
Source: Rat Genome Database disease ontology annotations
Evidence codes: ISO sequence orthology

Genes annotated directly (1):
- Mitf (melanocyte inducing transcription factor): ISO from OMIM; ISO from ClinVar PMID:10578055

Identifier: DOID:9000714
Synonyms: COMMAD
Parent terms: is a microphthalmia; is a coloboma; is a osteopetrosis; is a Albinism; is a Macrocephaly; is a Deafness
